Gene set: abcc6
Organism: Homo sapiens
Source: Harmonizome dataset GeneRIF Biological Term Annotations
Set type: biological term
Association: gene-biological term associations from literature-supported statements describing functions of genes
Measurement: association by literature curation
ATP-binding cassette, sub-family C (CFTR/MRP), member 6. The protein encoded by this gene is a member of the superfamily of ATP-binding cassette (ABC) transporters. ABC proteins transport various molecules across extra- and intra-cellular membranes. ABC genes are divided into seven distinct subfamilies (ABC1, MDR/TAP, MRP, ALD, OABP, GCN20, White). The encoded protein, a member of the MRP subfamily, is involved in multi-drug resistance. Mutations in this gene cause pseudoxanthoma elasticum. Alternatively spliced transcript variants that encode different proteins have been described for this gene. [provided by RefSeq, Jul 2008] (NCBI Entrez Gene Database, 368)

Genes (12):
NR1H2, ABCC6P1, CEBPB, SLC20A2, MAPK1, MAPK3, PKD1, ENPP1, HNF4A, NT5E, GGCX, ABCC6
